# FOXO1::FLI1

Organism: Homo sapiens
Source: Harmonizome dataset JASPAR Predicted Human Transcription Factor Targets 2025
Set type: transcription factor
Association: target gene-transcription factor associations predicted using known transcription factor binding site motifs
Measurement: association by computational motif search

Genes (2500):
H4C15, NME8, SLC39A13-AS1, H3C7, SLC16A9, RNFT2, SPRING1, SULT1C4, DMTF1, SENP8, STOML3, FA2H, CLEC1B, HECTD2, FYCO1, TRIM26, CDH24, ISY1-RAB43, FRMD4A, EIF3D, H2AL3, CP, MPZ, MALSU1, SLAMF8,
MAPRE2, PPAN-P2RY11, RNASE3, H2BC4, SUMO4, MPG, SPATA17, AZIN2, OR1L8, MGST1, MTMR2, KRTAP4-3, LINC02762, SLC38A1, VAMP7, SPANXA2, SLPI, TERB2, CEACAM21, BCHE, CD200R1, SELENOS, CCDC70, KRTAP5-7, S100A9,
HOMEZ, KRTAP5-11, PLEKHA3, LACTBL1, EPCIP, RORA, PTP4A1, HCAR2, FAM177B, NDUFV2, GYPE, MMP12, PIK3C3, OR2AE1, PLEKHG7, PCDHB16, BTN2A2, SLC26A11, CASP7, TNN, BCR, MMP25, ALPK1, MECP2, GPR174,
SH3BGRL, BRDT, DBF4B, CSNK2A2IP, OR2M7, DUSP22, ARMCX4, GPR31, OR51B2, SCN2A, OR2T7, ANKRD44, FILIP1, OR10AD1, MESP2, C3AR1, GPR152, LOC124905743, ERC2, ATP5PB, SETD7, AK2, KRTAP2-3, OPTC, SLC1A3,
CLDN20, PITRM1, IL22, PGAP1, OPN5, OR52K1, ANKRD66, CD163L1, PRSS58, BAAT, REP15, KRTAP11-1, CCDC120, SFTPA2, IQCF3, DEFB115, GJE1, NOX1, PLPP6, NEDD9, MBD3L5, SMIM35, RUNX2, SKAP2, NECTIN3,
GRIA4, LEPROT, ALDOB, STEEP1, SGPP2, OR12D1, NTMT2, SMIM18, ASCL4, SMTN, ANKS4B, C1S, S100PBP, OR4P4, SERPINA2, BAG2, HCAR3, CAPN13, CLN3, MT1HL1, PLCXD1, IL37, SIRPB1, CD207, PDE4D,
SELENOP, RBMXL2, GABBR1, SEPTIN7, EGFL7, TREML2, ALG10B, GLB1L3, ZNF366, OR4F29, OR4F21, OR4F16, TMEM107, TG, CFI, DNAJB8, GPATCH2, ZBTB35, MREG, ANTXR1, CASC3, NBDY, ZNF266, HERC2, RNASE2,
CNOT10, RAPGEF5, CD99, TVP23C-CDRT4, CCR6, ZNF345, UGT2B10, SIGLEC15, GHRL, PPP5C, PIK3C2G, KRTAP6-2, GIMAP2, IFNA16, CTAGE8, H2AC11, OR4F15, SERPINE1, SERPINB13, GLYAT, UBTFL1, ZDHHC5, KRTAP16-1, BOLA1, H2AC21,
SPRY3, CXCL10, MRPS18C, IRAG1, CENPVL1, KRTAP29-1, MS4A7, IL3RA, SAMD11, OR4S2, CXCL1, UGT3A2, SNX12, RRH, PPRC1, PEDS1, ADAMTS6, IFT122, H3C13, CD5, ARHGAP28, TP63, UBE2U, IL17F, THYN1,
ACAD8, VRTN, ABCD4, CST9L, GDF3, NBPF12, CNOT6, SURF1, SLC26A7, USF1, ABRAXAS1, NADSYN1, MSX1, CPAMD8, BROX, GTF2I, SCGB2A2, DEFB1, TIRAP, RPS6, RASSF3, TCHHL1, CLNS1A, HMBOX1, INTS9,
CT45A8, WFDC13, TRIM49B, TGFB2, HLA-DOA, GOT1L1, MEF2C, SCYGR4, PRMT6, MLPH, CABP4, RERG, CD69, FMO4, ZMAT2, ZNF101, NOD2, DMAP1, ZFP3, IFNL3, CSRP1, SF3B5, LGALS12, PDHA2, TXNDC12,
PARP9, TAS2R46, CPHXL, MUC20, FCRL1, OR4C12, XAGE1A, TRMT2B, ETS1, CYSLTR2, COLEC12, DEFB132, ANP32D, NUDT21, OGFOD1, HYAL2, RAB33B, TACR1, TGIF2LY, TGIF2LX, GHDC, EVA1A, NUDT19, IL13RA2, EFCAB13,
GP2, PCDHA7, VIPR1, RNF169, TRIP11, CEP85L, GPSM2, PRL, VLDLR, ALPP, TRIM39, CCDC50, KLK10, STRC, LSM5, STX7, OR5H1, TYRO3, SOX4, ABI2, WDR64, CNTN2, TAF11L7, FLG2, CENPS-CORT,
NEK2, BANP, SMIM30, NUTM2B, NUTM2A, DGCR6L, ABCB1, LCE1E, CAPZA3, PTPN2, OR6C70, CCR3, PDE4DIP, MED23, ENPP3, PLPPR4, RILPL2, AHSP, DAD1, OR51S1, LDHD, CLASP1, MPLKIP, DUSP11, MRGPRG,
MRPL24, ZNF596, ALKBH8, SERPINA9, PFKM, NDUFA2, GPR146, ASB5, LYZ, FGF1, ZNF705B, PUS7L, MINDY4B, DDX49, METTL21C, ERICH2, RAB3GAP2, IRAK3, CCL23, IZUMO1, FASN, GOSR2, THAP10, ZNF561, C2CD4A,
ROBO4, CD1B, ENDOU, OCSTAMP, PCDHGA4, DAO, SNRPA, SERPINI2, UBXN11, GTF3C3, FPR2, EBF4, TAAR6, RAB27B, XPO7, OR1D5, EPS8L2, JPT1, SPAG11A, YIPF6, ZNF852, PRR32, UGT2B28, PARP10, SOS1,
CNTF, MAGEB5, DRAM2, FPR3, ASRGL1, PRDX5, CORO1B, MON2, CSN1S1, CTSS, IL27, TSPO2, POLR1B, RNASE6, YY1, TANK, OR5AP2, CAMK2B, RTRAF, CD52, DNPEP, STK24, POP5, SLAMF6, PIK3CG,
TBP, ANKRD37, HTR1A, NRSN2, ARHGAP31, PCDHGB2, PILRB, TECTB, SERPINB10, ZSCAN9, VAPB, LY96, ERLN, TSBP1, HSD3B2, TXLNB, OR7E24, IGSF6, VCY1B, VIM, SNAP23, ZNF106, ZKSCAN2, KRT8, MRPS21,
ASPHD2, GPC6, SLFN12, COQ10B, FPGT-TNNI3K, POLK, FAM237B, CEPT1, PCDHGC5, OR51V1, CCDC83, COQ8A, MYH16, STPG1, HS3ST4, CORO7-PAM16, ATOH7, GRIK5, ARMC3, ZNF559-ZNF177, MS4A14, HS6ST2, RPS5, TSHB, DNAJC13,
OR51I1, OPN1MW3, RNF43, CLDN18, KRT31, HTRA2, OR52B2, EFCAB7, GABRP, PCDHA2, LCK, LIN52, HNF1A, SUMF2, TMC1, USF3, FNDC9, MTMR9, HSD3B1, ORMDL3, FGFBP1, MIER1, DNAI4, MUL1, SRRM2,
TRNT1, IL5RA, PRRT1, ST3GAL3, AHSA1, RNASE7, EIPR1, KCNH8, HELQ, KCTD18, ABCG2, SPAG6, SIRPG, CCL24, CYGB, PHF14, SRGAP2, HRCT1, PSMD7, GYS2, TNFSF10, PHKB, COPS3, IRX5, ZNF518A,
MAT1A, SMOX, TGFA, DEFB4A, HNRNPCL1, SURF2, HERC3, UTP3, CELF2, DNASE2B, CALHM1, RPTN, TEX12, OR51B4, RABGAP1, FAM25G, PRAME, GNL3, TNFSF14, MEST, OR4C6, BNIP2, POF1B, DPEP2, HMGXB3,
NECAP1, SDR42E1, C1QBP, SLC38A5, ZNF780A, TSNARE1, NBPF4, SLC30A4, EXOC1, SF3B4, AMBN, DGKH, S100A8, KRT39, CD226, PIGB, RNF150, OR2AP1, XPNPEP2, TTC29, SUCLG2, KRTAP10-11, TMEM202, GPR151, GRXCR2,
PPIAL4E, FNDC3A, CARD6, AHNAK, RIPOR2, CTAGE15, ACAA1, REEP3, ZNF396, FAM111A, ACVR2A, VSTM2B, VGLL4, PNLDC1, PNKD, SLC38A3, HTR3E, CR1, TMPRSS13, FLRT3, SNORC, PTAFR, TAF7, TENT2, KBTBD11,
SLC10A2, TCP11X2, SLTM, DPH2, NPNT, OPCML, VEPH1, SHCBP1, NFILZ, EIF3CL, MAB21L2, OR52K2, AGAP2, AK1, OXLD1, CCDC137, GRPR, FKTN, HTR4, MTFMT, ZNF609, TSPAN18, OR2T27, KLRC4-KLRK1, NQO2,
LARP1B, PRR23D2, MYO1A, SRP19, DHCR7, ZBP1, LIPT2-AS1, TTC19, ZSWIM7, ASF1B, CHCHD2, KRTAP3-2, RPL13A, GTF2IRD2B, LY6G6F, CNTN5, FANCC, SLN, BLVRA, ATOSA, CEMIP2, ZFP14, APOBEC3G, GARNL3, DACH1,
KCNMB3, OR8G5, PAGE2B, GBP7, SLAMF1, SNAI2, MMP27, NMI, IFIT2, GALNTL6, KRTAP22-1, ZNF521, ZNF480, CACNA1A, TDRD15, GAL3ST4, ACSM4, TAAR5, SERPINB8, PGPEP1L, ACCS, MAGEB6B, SYT9, B3GNT5, NANOS2,
KCNK2, ZNF883, CCR5AS, USP26, TNIP3, PEPD, OR10G2, NLRP10, SEMA6C, BLOC1S5, OPN1LW, PKD2L2, DNAAF3, PCDHA11, NOL6, CELA2B, CNPY2, CD3E, PARD6B, KRTAP26-1, ATP6V0B, GPR149, OR4F6, HTR3B, CRIP3,
TMEM121, GPC3, ADAMTS13, IL9, GMNN, CDYL, FOXD4L1, ZNF763, TMEM242, NUP107, LDAF1, PDXDC1, ANGPTL7, SCYGR6, APCS, RAB43, SLURP2, BRS3, PTPRF, SPATA31G1, TRAM1L1, LGALS3, KRTAP5-10, NME1-NME2, TAS2R7,
ATP2B4, LHFPL3, MED28, NXT2, PTH2R, UBE2D2, RINL, FERMT2, DKK2, HERPUD2, ARID3C, ABCC9, SCIN, DEFB105A, CYP7A1, KBTBD2, RSL24D1, CHAMP1, CARD18, ELF3, GIGYF2, PARPBP, NUP37, ANTXRL, RBBP6,
UFL1, ZXDA, MYO1H, EPG5, FAM135A, TCEAL1, TENT5C, CRYBA1, BHMT, DSCAM, PRKCSH, TRPC6, RLBP1, ZMAT3, PRKD2, CA3, GPHB5, FMC1-LUC7L2, AKR1B10, RHD, NKAPL, SLIT2, SMIM9, SLC18A1, ANKRD22,
NOTO, DET1, MCTP2, OR9A2, ABHD11, APOM, CYP4A22, GSTA3, NMUR2, PICALM, FOXI1, ICAM3, AGMO, KRT15, TAS2R43, UBAP1L, POLR1D, CCL17, MBTPS2, MSANTD3, OR5D3, ENG, SPINK13, KCNRG, EBLN1,
ZNF19, PCDHGA1, OR2S2, PCDH10, OR56A1, ZNF626, OR8B4, KHNYN, SHBG, LYVE1, FSIP2, GALP, IFNA17, ABCB11, PRR15, XRCC1, ITGB5, ACKR4, CACNA2D4, ABCA6, CFC1, SPINT1, MARK4, NOTUM, NLRP4,
OR4K17, MEI4, HTR1B, SPINT2, PPM1D, POLR2B, NFX1, RCOR3, FANCL, IFT74, MTPN, GPR34, MED31, GOLGA1, TMEM186, NUP54, POLR2K, OR8B12, AVL9, DSPP, ADAM2, CNOT2, HJV, DEFB4B, GNAO1,
RRP7A, TRMT9B, AAR2, TUBG1, ZNF706, LZTS1, ZNF479, PKM, OR10A7, PLCZ1, AP2M1, SLC35A3, PDCD2, MUC22, CD160, MAN2A2, KRTAP6-1, TTC36, PEMT, MTRFR, USP53, LRP12, TAS2R31, CD2BP2, SPATA16,
OR2T5, TMSB10, VPS53, DZIP3, CIP2A, PMF1-BGLAP, ZNHIT1, CYTIP, EIF3F, SNAPIN, ACOT1, MBD3L2B, OR2T2, POLR1A, GPR15, CSAG2, KCND1, ARHGAP11A-SCG5, KTI12, TTF2, PINX1, CUL1, BBIP1, SNX20, AGGF1,
ARHGAP11B, TUBG2, SLC1A4, LRP3, POLR3G, CCT2, GCA, SLC22A15, PHLDB3, A2M, MICU1, ARHGAP12, PTPN9, OR2W1, IL9R, ZNF488, BBS2, PPBP, NUMB, OR10J5, TMPRSS5, ELAPOR2, SLC48A1, APOBEC3B, CD83,
COMMD8, TMC8, SYNPO2, CCDC149, DCAF4L2, CRTAM, SPRR2A, KRTAP9-6, CCL5, P2RY8, OR7A5, CSF3R, PARP8, CCDC182, PIGV, LILRB4, FIP1L1, FCRL5, PPOX, KMO, COMMD3-BMI1, OR4K3, TSPAN8, ZP2, HEPACAM2,
LPIN3, SNRNP25, SMIM10L2B, SCARB2, JAK2, SCYGR5, GLYATL3, ETF1, OR7C1, TET2, OR11H2, OR52A1, PI15, FHL5, AGXT2, LRP10, KRTAP3-1, PRMT8, ACTR10, CPAP, SLC25A2, LGALS9C, PLD4, CYP4Z1, MTR,
KRT23, TXNIP, MAGED1, NEGR1, NDUFAB1, ATP6V1G3, TRAPPC14, MYL10, OVCH2, HNRNPCL3, OTULINL, CALM1, KCNK15, TAAR1, LIX1, GABRB3, CLEC18C, APOF, RDH16, RGS14, TMED7, ALDH6A1, PSMF1, GOLT1B, RECQL,
ARHGEF9, ABCA13, OR51F1, BTN3A1, DYNLRB2, TAF1L, CDH15, DIAPH1, SEMA3E, FAM110B, PCDH12, SFI1, ZNF564, OR13F1, OR2A4, PATL2, B2M, CRY2, LRRCC1, PRPF18, CDC42SE2, PARS2, OR5V1, PCDHB10, MYL4,
PIGU, SPATA21, RGL4, POLR2J3, MT1G, LCE3B, PTPN4, FMO3, TEX53, ZNF737, KRTAP27-1, FBXL22, OR4D9, PSME1, FAM110D, TRIM49C, RNF215, ZWINT, ARHGEF18, PLA1A, AUP1, CLEC19A, VIPAS39, OR6C2, ZNF251,
PKMYT1, DUSP19, KATNB1, SMC4, PAICS, POLA2, PPP1R2, MICOS10, ZNF334, RPS12, GRAMD2B, LMNTD1, MARK2, UBE2H, PRKAG3, ATP2C1, AFF3, OR51A7, SMR3A, VTA1, FCER2, BRINP3, RBAK-RBAKDN, APOBR, DCLRE1B,
CENPK, HCRT, PDE1C, GRWD1, XPC, OR8H2, TBC1D19, ADAT1, OR5M10, KRTAP20-2, TUBGCP5, MYZAP, ARHGDIB, ITGB6, LDB2, GLYR1, CHST4, SYNDIG1L, WAS, PCDHA4, MDFIC, SHC4, MAN2A1, CCDC80, TMEM35B,
BIRC6, XKR7, DEPDC1B, SEMA3D, CSE1L, NXPE1, SLC67A1, CSNK1G3, ACOD1, F9, OR5J2, NT5E, TOM1L1, CEP83, MRPL37, ZKSCAN5, DUXB, BIN3, PLAC8, VRK1, NCOA4, OR8U3, ICE1, LYPD5, FAM186A,
SEMA6D, TAF2, EPN3, MOGAT2, RGS1, ASAH2, DYTN, TRIM5, OR56A3, OR52B4, RPL31, DYSF, PCDHA9, ANKRD20A1, CRYZL1, SPARC, RCC2, HMGCR, HIF1AN, FAM110A, HAS2, GLRA3, GDPD4, EREG, DHRS7C,
BEND5, ADRA1B, CLEC4M, CIRBP, HSPB8, SPINK9, SLC2A12, DGKZ, TAX1BP1, AGAP6, PLG, THUMPD3, UBA7, SEMA4A, ANAPC16, TMEM192, DCTN2, MRM1, TMPRSS4, CDK2, MYPN, FUT6, TMEM74B, PSG6, KIAA2012,
MEOX1, CHCHD3, ERAP2, FICD, ZSCAN10, MARK1, NEIL1, ACSL4, STRIT1, CHGA, DNAJC12, MRPL1, BRMS1L, SYT12, COMMD2, COPE, OSTC, DERL3, SLC35F6, CENPA, COG4, TMEM212, ITGA2B, RCAN1, LRRC4C,
BTBD10, ATP2A1, POLD1, CERS3, SNX2, GRK6, ENOX2, TOMM20L, ZNF175, ASTN1, TEX19, SLCO1B3-SLCO1B7, TMEM168, NAPG, TMEM94, TOMM40, NECTIN4, WFDC11, RAG2, ASIC2, AGPAT1, LUZP4, SDF2, DCAF8L2, LRRC8C-DT,
OR13C5, ALDH1L1, TBATA, RGS7, CLEC12A, RIPK1, PTRH1, NPEPPS, DHX29, DPM3, VPS13A, UFM1, IFNA13, UGT3A1, TNNI3, TMEM161B, STARD6, BCL2L13, IGFLR1, ZNF160, GABRR3, IFNA7, ITGA2, SLC25A53, WBP1L,
ZNF99, ACTBL2, TMT1B, KLF17, MYOF, GTF2E1, GSTT2B, SLAIN2, SCG2, STBD1, LSM6, SUN3, ZNF483, SYK, CLDN10, WDR41, OR1G1, ARMC8, NCAPG, SLC16A12, GIMAP1, GIMAP1-GIMAP5, OR11H7, SART3, OR6A2,
SDE2, RFWD3, SPRR2F, TCEAL6, UFD1, HAO1, PKN1, ZNF770, RPL26L1, MRPL30, RTN4, GKN1, OR10A3, TCEAL7, AREG, PNISR, ZNF727, AIF1, SULT1C3, SULT1B1, TGFBR1, STRADB, RAPGEFL1, PSMA4, APEX1,
OSGEP, TINAG, NOTCH2, TCP1, REG4, LBHD1, KLHL10, LRRC49, SEMG2, COX17, ANKRD42-DT, NUP155, MUSK, TBXT, FMR1, NCF4, CACNA1C, CEACAM18, TEDDM1, GSTM1, GSTM5, OR52I1, LCN9, CARMIL1, SMIM13,
MAGEA3, LPGAT1, SLC23A1, EDARADD, RPIA, EIF2AK3, SRR, ERVFRD-1, COL13A1, OR51A4, FAM43A, IGFN1, WDR3, CHPT1, FMNL2, KLHL24, OR13C2, PTGES2, SCYGR10, MMP8, SMIM7, HNRNPCL4, MYH3, PKHD1, HMGN5,
SEMA3F, DHX8, MAGEC1, GXYLT2, UCK2, TMCO1, ZNF679, FBXW10B, SLC25A35, NTPCR, RDM1, ATP9B, LCE7A, POC1B-GALNT4, VPS52, RPS18, CNBD1, PDE8A, VSIG10L, UBN1, ALAS2, F2RL2, SOD1, OR8K5, ZNF559,
UAP1L1, VHLL, GMEB1, CD1C, FOLR2, GPR42, PRDM7, TELO2, ARIH2, BLM, IGSF1, CDR2L, PDAP1, APOBEC3D, HIVEP1, LRRK2, SLC6A4, CALCR, ZNF835, ARPP19, CLTCL1, RAD51AP1, CSTA, SPDYA, NPSR1,
ZCCHC18, PDCD4, TNFAIP3, AMY1B, SNRPG, TM2D1, KCNN1, APOBEC3F, FAM90A17, FAM90A16, FAM90A9, FAM90A8, FAM90A18, IGFL3, CFAP300, DENR, GAR1, CYP8B1, TRIM44, NPIPB6, OR4M2B, KRTAP5-2, LYRM2, IER5, GPRASP1,
S100A7, KCNC3, MRAP2, HLA-A, PAPPA, CLRN1, SEPTIN2, ZNF367, OR2T10, FCRL4, MRPS9, RELCH, OR4C5, UBAC1, INTS2, BCAS1, NCKAP1L, DECR1, FCF1, AREL1, IFT56, CLN8, MBIP, SLX4IP, PECAM1,
OR2J1, PLA2G4A, GALNT18, CLDN23, APPBP2, FAM222A, CCDC179, KRTAP23-1, ANXA5, STXBP5L, ACTR2, SEM1, ZNF674, OR5B2, GRAP2, SPEM3, PRKG1, WDR5B, ATP8A2, TENM3, TIGAR, RAB29, TTC5, UQCRB, PDHB,
ACACB, CA5A, IFT54, FBXO48, CCL8, PBLD, NEK7, CACNA1E, PDHX, DHX34, RPL17-C18orf32, CD109, SLC7A8, C1GALT1C1L, ING1, SRSF5, PLEKHA6, IFI6, SFT2D1, PDE7B, SLC39A8, ATP13A1, LHFPL1, ANXA10, OR5H2,
FGFBP2, NRDE2, HMGCS2, CT45A7, SLC35D4, FCGR2B, CKLF, TK2, SLCO4A1, EBF1, MYOM1, FBXO47, CHRDL2, ITM2C, TM6SF1, SLC25A17, FCGR2C, CAPZA2, OR1D2, MARVELD1, TIMD4, SCRN3, CIRSR, H3-7, KRTAP3-3,
FAM236C, OR6X1, OR51M1, ZNF845, TMEM61, COG8, TOX4, ZFAND1, NID1, PCDHA8, TNFAIP6, OR6S1, RPLP0, TOP1MT, FBXL15, EPX, CDKN2AIP, SDR16C5, NR1D2, GBA3, SLC13A1, SPIDR, CBY3, NFKBID, RABGEF1,
CC2D2A, KRTAP4-1, EPDR1, RMDN2, IDNK, SPATA31A1, SPATA31A7, SPATA31A5, SPATA31A6, DUXA, CEP192, SACK1A, TTLL6, RBP1, AMBRA1, GUCY2F, NUDT22, ZNF324, MLLT11, OR9G4, TDRD7, MSH2, ANKK1, LMOD1, OR11H6,
CHI3L2, OR5T2, OR2L2, PM20D1, SPAG8, MSRB2, IL36RN, OR10Q1, IFI16, CD81, HLA-DPA1, PNLIPRP3, ANKRD40CL, GAS2, SYT1, ZNF837, GALR3, TRAK2, XRN1, IL26, KLHL13, KIFC1, LEMD3, FXYD1, TMPRSS11B,
PTPRC, MANEAL, TTC14, RIMBP2, FAM234B, APBA2, RBM43, MAG, CCDC88B, RAI14, ZC3H11B, SLC13A4, MYH1, SLC16A3, SCAND1, DEUP1, NDUFA9, AKAP3, PTRH2, PAPOLA, SPINK1, PER2, BUB1, IGBP1, MAPT,
EXD2, HNRNPA0, BARHL2, PDPK1, CEP44, ZNF641, GLTP, CYP3A43, LUC7L2, RYBP, HCRTR1, NLRP2B, SOCS5, HNRNPA1L3, RNASE12, KRTAP19-8, OR2AG2, TMEM106B, MLANA, TMEM39B, CPSF6, NCEH1, IRAK4, FOXG1, AHRR,
NEBL, VN1R1, SCG3, CDC14C, ATP5ME, ZNF705A, SUN5, MAGEA11, TLR1, ZDHHC7, EPRS1, ABHD16B, CEACAM16, DNAJC5B, KLHL18, TMPRSS15, ZNF296, FGL2, SLITRK6, MYLK3, CEP164, HLA-DRB3, PARP11, CXCL5, DUS4L,
STK40, BCO2, UBA6, FOLH1, TEKT5, ACR, FKBP1C, LDHA, CLEC10A, SMIM29, PAQR3, EXO5, FBXO22, RPTOR, ZNF747, EIF2S3B, BECN1, SESN2, CNOT4, PYGL, CDH4, MRGPRE, DAAM2, PLEKHG1, GOLGA8B,
ZNF395, CBFB, IFIT1B, RBPJL, GPRIN1, SPATA31C1, COL5A2, DRC8, HPRT1, FNDC7, FEZ2, OAZ3, RSAD2, SPMIP8, RPL41, KLF7, GPA33, MS4A6E, OR8B3, OOSP4B, PIGBOS1, ARRDC4, KRTAP12-1, OR10A4, PLGLB2,
SLC22A10, MAGEB3, MST1R, ZNF213, LINC02610, RPL15, DCTN3, SCYGR7, PSG8, USPL1, SCCPDH, OR2D2, RHOT1, IFNA14, ABCB9, ZNF880, ACOT2, SNRPD2, QPCTL, CDK16, TMEM26, SLC38A2, CFAP61, RANBP3L, GEMIN4,
SPANXB1, TNFAIP2, SMIM33, B4GALT3, DIO2, SPATA31D1, GOSR1, CDCA7, NFKBIZ, TAGAP, RGSL1, HMGN3, FAM53A, ARMC1, MPZL3, PEX12, GRAMD1A, BLZF1, PSMB3, PTPN7, PLCXD2, ADAM15, TICRR, CD200R1L, CCR7,
TYROBP, THEM5, CYP1A1, RXFP3, RPS4X, TSHZ3, CKMT2, YWHAB, PLCB1, TAS2R10, LIPC, TRIM13, SH3D19, SIX3, ZNF333, DHX58, RPP30, KRTAP4-4, TFB1M, MATR3, RAP1A, BCCIP, CLDN8, SLC5A1, UGGT1,
FXYD5, THAP6, GPNMB, KLRC4, LCN2, KIF1C-AS1, OSGEPL1, STARD3, GPR55, TNFSF13B, MTERF3, SEPTIN3, LIG4, ZFP91, SLC30A9, TBC1D3G, DUT-AS1, ADAMDEC1, TSC22D2, NPPA, MROH5, PMCH, BAG4, GPX1, HBE1,
OR51B5, HBG2, BRIX1, PCDHA13, ASB4, PIK3IP1, PATE2, ZNF445, PPEF2, ZMYM1, ZMYM6, OR4K1, ZKSCAN8, ZFHX3, KIR3DL2, NOA1, RCSD1, MOGAT1, TAF11L6, TAF11L3, TAF11L4, VAMP4, PPDPFL, SLC35F4, AKR1C1,
SELENOM, BCL9, KCNJ1, SVOPL, PDE6G, DCAF17, AWAT2, BEX4, CDH10, STAB2, SASH1, SEMA3A, RPL39L, NPRL3, OR7D2, MSR1, RORC, POU2AF2, TCP11L2, TBR1, RPGRIP1, KRTAP7-1, ERP27, MRTFB, OR5F1,
MYO3A, KXD1, CTSG, COLEC11, IL36R, DNAJC16, ZNF709, HDHD5, GCC1, PPP2CB, CALCRL, REXO2, TMEM244, USP40, RERE, MXD1, ZNF699, CDK1, INKA2, IMPG2, ZNF836, PAFAH1B1, GPR83, FDXACB1, OR4D2,
BMX, OR2T1, PCDHGA12, GARIN6, GSG1, IL12B, FDX2, MAGED2, KIF7, PRMT9, MSTN, PARP14, CILK1, OR2A14, ZNF225, SNX6, CAPRIN2, EOLA2, VWC2, TRIM3, GIMAP5, CRIPTO3, OR52E8, POM121L12, TMED7-TICAM2,
ACTR3, CD9, TMCO2, TNKS, GDNF, ZNF140, SERINC1, DNAJC5, CNRIP1, RFX3, KRTAP5-4, AP1M2, BORA, XKR9, NPIPB13, TBC1D3I, AAK1, ANKH, ELMO2, EVI5, SPDYE8, SERPINB3, SERPINB4, MPHOSPH10, MCEE,
PCMTD2, ZNF391, ARTN, FAM216B, SESN1, CEP57L1, FAM240A, HACL2, SRY, TNKS2, MRPL36, PMPCB, MIER3, STK39, LMAN1, FITM1, COL24A1, SLC49A3, INSL4, HSD17B3, HYPK, TMEM62, OR10G6, FKBP15, SLC31A1,
MED21, PIGR, CC2D1B, POU5F1B, DPH6, CCDC141, MOGAT3, METTL6, FABP6, TFF1, RPS6KA2, FGF14, DNAAF4, STPG4, OR10A5, ZDHHC23, CFH, ZNF841, ZNF432, TTBK1, LOC100996750, HOXC6, ZRANB2, PDE4B, SLAMF7,
GJA9, CHRNA5, CHCHD4, MX2, N4BP2, PAIP2B, ATF4, ZC2HC1B, NPC1L1, CAMKMT, PREPL, IFI35, GK2, HPCAL1, MCF2, AS3MT, NUTM2D, GZF1, APPL2, FBRSL1, TNFRSF11B, CCN4, SUGCT, RXFP4, ALG1L2,
MYOZ1, H2BC12, PFKFB2, COL6A3, CUEDC2, CD209, OR10V1, AKT2, CABYR, SIRAL2, RPS17, S100A10, GDF6, COMMD3, QSOX2, ERVH48-1, DAAM1, SMIM31, KLRC2, HSD17B8, STX19, LMO7, CDC37L1, TUT7, OR52R1,
HDGF, POLR3K, OR2B2, PAFAH1B2, ICOS, RAB9B, TMEM69, GPBP1L1, H2BC12L, FOXN2, ZNF223, APOH, MLIP, EMB, KRR1, ARSL, NLRP7, CD36, XCL2, INHA, AP4E1, MNDA, ASCL1, PDZD11, BMP4,
TDRKH, GSTCD, OTOR, OR12D2, TDRD3, ITGB4, UQCRC2, CLEC5A, OR2AK2, PRKAG2, PDGFC, LRIT2, FGF20, TEKT1, RFXAP, CACNA1D, KRT7, COA6, DOCK2, ZDHHC13, PERP, P2RX1, FAM24B, SEC24C, GATM,
AFG2B, METTL17, STX3, FCGR3B, XRN2, MOV10L1, CD70, VWA2, SCN8A, ENPP1, ULK1, TPTE2, CCL20, FSBP, KRTAP12-3, MRPL13, RHBDL2, PRPF3, PAG1, PALM, LMF2, HSPBP1, PAPSS1, L1TD1, ABHD16A,
WHAMM, CYB5R4, APOBEC3C, PABPC1, GJA10, ADCYAP1, GPBAR1, RTCA, LCE6A, ANGPTL8, BBS1, CSTPP1, IL2RG, SERPINE3, OAZ2, TRIB3, MGAT4A, CD68, ACAP2, LTN1, SLC19A2, CLCA1, USP4, UBL7, OPA3,
SGPP1, CKS1B, PSMA5, ALOX5AP, CPEB4, SFXN5, MS4A8, TRIM11, CXCL8, OR5K3, CRYGS, MRPL12, SORBS2, TCIM, TRAF5, BRSK1, NTAN1, ZNF85, TM4SF5, TSPAN10, GFRA2, PSTK, MAP3K13, PRAMEF8, FCER1A,
TNK1, LCN8, EEF2K, KRTAP9-8, NKTR, PTK2, APOA2, VPS41, EIF4EBP3, HTR3C, CCDC169, CCDC169-SOHLH2, MFAP1, IL10, CLK3, HEPH, ATP6V0D1, UBE2Z, KRTAP13-4, UBE2B, CDKL3, PRAMEF10, SET, TMEM123, NLGN4Y,
DBNDD2, FAM228A, SAMD3, TMEM200A, RGS2, IL19, IQCF2, CEP135, REEP2, ENPP2, ANKRD30B, UBC, CD180, OR4N2, ASS1, RLIM, CCDC127, KPRP, GCNT7, SPATA24, DBR1, CYP4F11, CTNNBIP1, OR10D3, ADPGK,
SCGB1A1, COX14, WEE1, ENTPD1, KLHL6, FCN1, IKBKB, DIAPH2, PCDH1, HTR3D, TRMT112, GBP6, ZNF3, LIPM, CDKAL1, RFPL4AL1, RFPL4A, CERK, ZNF582, PLK2, LILRA6, RHPN1, GPR63, SMIM42, PRIMPOL,
PDSS2, WWOX, GUCA2A, ZC3H15, MCEMP1, ZSWIM2, SMIM20, ZNF22, RANBP17, DHPS, SH3RF2, RNF168, N4BP2L2, TAS2R19, LMO4, OR4N4, OR4N4C, PEG10, TCEAL2, RBM25, SSR3, MMGT1, SLC9A7, PDE4C, ANKRD42,
ATP11C, CRYBB3, VSTM1, TRO, OR6C76, KCNA10, RPL6, NAA15, PLA2G12B, GPR82, GSTA4, CAMK2A, SMIM3, KRTAP9-4, NINJ2, KLK2, CASP12, MAGEB1, BLMH, P2RY14, TCEANC2, KLK14, RFX4, SEMG1, LTA4H,
BDKRB1, PTTG2, SIGLEC1, HRNR, CTC1, SNX31, TIGD1, EIF4E2, AQP8, UGT1A6, MIURF, ZCCHC10, CABS1, OR14I1, CSDE1, RIOK2, SPRY1, CMTM7, APAF1, IKBIP, ZFPM2, ANKRD45, FBRS, ZWILCH, ITPKB,
PTP4A2, INPP5B, CYP4B1, ECRG4, TTC8, RAB10, KNOP1, GLIPR1, CMC4, PCDHB2, LIPN, OR4K14, GABARAPL2, SELL, ISG20L2, PLAC1, PAX9, HSFX4, VDAC2, TEKTL1, OR5B17, HDGFL1, CST11, TM4SF1, GART,
SON, PLEKHA1, LCA5L, KRTAP4-12, KCNK1, RPL27, TBC1D23, PCDH17, PCDHB12, TWF1, YWHAZ, TEX26, INHBE, DUSP21, TMEM100, MRGPRF, C1QTNF1, SMIM23, ZNF761, LNPEP, MROH7, MAT2B, FUCA2, ASXL2, DDO,
OR2L3, FEN1, BPY2C, CNTNAP1, PPY, NPIPB9, PRR30, MACROH2A2, POU4F2, ORC6, EVI2B, MOB2, GIMAP6, ATG14, BUB3, CIMIP3, CNTNAP4, HSD17B11, TOP2A, HCCS, CFDP1, TTL, HAS3, NMBR, SPDYC,
SURF4, STKLD1, CEP128, TSC22D4, P2RX3, CHST11, CASP4, DNAH6, AP3M1, VCX2, PCDH20, PRKAR2B, BMPR2, PAH, PMS2, AIMP2, HSD17B13, CYRIA, GIMAP8, OR4K5, CRNN, LRRC14B, SLC51A, ZDHHC19, PCDHGA2,
EIF4G2, FBXO4, ZFPM1, H3-5, SIGLECL1, STK33, TAFAZZIN, CHL1, TXNDC2, WTAP, DIPK2B, GTPBP8, IGFBP6, RTP2, DMRT1, PIP5K1B, ANKRD35, LACC1, COPS8, NDUFAF1, SPIRE2, TTC23L, SPATA13, ZNF550, A1BG,
OR6K3, MED12, FAM170A, DCX, H4C7, STPG2, PPP1R12B, POU4F1, EXOC3L1, SYTL2, NUP35, TMEM8B, DZANK1, FAM81B, PCDHB14, HOOK3, UNC13B, B3GLCT, PIGW, RAB5C, ING3, ECSIT, ENTPD3, ZNF676, FAM174B,
HSPB7, CAAP1, H1-4, CLCN5, TSEN15, RBM28, MED14, DGKB, C1QA, QKI, SNRNP40, SIGLEC12, AKAP4, SIRT7, MINDY4, GTF2F1, CDH13, CSRNP3, OR4E1, FAM187A, ZNF407, NUDT11, MRPL39, CCL11, CCNG1

Link: https://jaspar.elixir.no/matrix/MA1956.2
